Organism: Rattus norvegicus
Source: Gene Ontology annotations
Aspect: biological process
Evidence codes: IEP expression pattern

Genes annotated directly (7):
- Rapgef4 (Rap guanine nucleotide exchange factor 4): involved in, IEP PMID:15468289
- Bad (BCL2-associated agonist of cell death): involved in, IEP PMID:18093815
- Il1a (interleukin 1 alpha): involved in, IEP PMID:16087301
- Pdia3 (protein disulfide isomerase family A, member 3): involved in, IEP PMID:12018992
- Tp53 (tumor protein p53): involved in, IEP PMID:18093815
- Alas2 (5'-aminolevulinate synthase 2): involved in, IEP PMID:6895089
- Bag1 (BAG cochaperone 1): involved in, IEP PMID:18093815

GO term: response to benzene
Any process that results in a change in state or activity of a cell or an organism (in terms of movement, secretion, enzyme production, gene expression, etc.) as a result of a benzene stimulus.
Identifier: GO:1901423
Parent terms: is a response to chemical
